NFAT5 (Homo sapiens): relations recorded in curated interaction databases

NFAT5 interacts with BMI1 (IntAct) [PMID 34316702]; BTF3 (BioGRID) [PMID 33644029]; CIC (BioGRID) [PMID 29844126]; DDX17 (IntAct) [PMID 22266867]; DDX21 (BioGRID) [PMID 33961781]; DDX5 (IntAct) [PMID 22266867]; DOT1L (BioGRID) [PMID 35850772]; EPHA3 (IntAct/BioGRID) [PMID 35384245]; FHL2 (BioGRID) [PMID 33961781]; FOS (BioGRID) [PMID 18056707]; FOXP3 (HPRD) [PMID 15790681]; HLTF (BioGRID) [PMID 31376680]; HNRNPL (BioGRID) [PMID 28611215]; JUN (BioGRID) [PMID 18056707]; MAX (BIND) [PMID 12808131]; MYC (BIND) [PMID 12808131]; NFE2L2 (IntAct/BioGRID) [PMID 32911434]; PLCG1 (IntAct/DIP) [PMID 20080774]; PRKACA (BioGRID) [PMID 12482947]; PTPN6 (IntAct/DIP) [PMID 20351292]; RIGI (BioGRID) [PMID 32513696]; RND1 (BioGRID) [PMID 31871319]; SHPRH (BioGRID) [PMID 31376680]; TAF1 (BIND) [PMID 12808131]; TBC1D4 (IntAct/HPRD) [PMID 12421765, 14681467].
NFAT5 interacts with TLK2 (IntAct) [PMID 33323470]; TRIM14 (BioGRID) [PMID 29053956]; TRIM25 (BioGRID) [PMID 29117863]; USP1 (BioGRID) [PMID 31376680]; VIRMA (BioGRID) [PMID 29507755]; WDR48 (BioGRID) [PMID 31376680]; YAP1 (BioGRID) [PMID 27684187]; ZRANB1 (BioGRID) [PMID 35944360].
NFAT5 is in a complex with WWTR1 (CORUM) [PMID 23045390].